Organism: Homo sapiens
Source: Rat Genome Database disease ontology annotations
Evidence codes: IAGP association of genotype and phenotype

Genes annotated directly (1):
- SEPHS1 (selenophosphate synthetase 1): IAGP from ClinVar; IAGP from OMIM; IAGP from ClinVar PMID:25741868

Disease: Ververi-Brady syndrome 2
A variable neurodevelopmental condition characterized by developmental delay, poor growth, hypotonia, and dysmorphic facial features, caused by heterozygous mutation in the SEPHS1 gene on chromosome 10p13.
Identifier: DOID:9009403
Synonyms: VERBRAS2
Parent terms: is a Facies; is a Developmental Disabilities
